microRNA set: calcium-independent protein kinase C activity (GO:0004699)
Species: Homo sapiens
Database: miEAA, GO Annotations indirect mature

microRNAs (32):
hsa-miR-181b-5p, hsa-miR-484, hsa-miR-1305, hsa-miR-15a-5p, hsa-miR-5011-5p, hsa-miR-374a-5p, hsa-miR-129-5p, hsa-miR-5692b, hsa-miR-410-3p, hsa-miR-654-3p, hsa-miR-26a-1-3p, hsa-miR-374b-5p, hsa-miR-26b-5p, hsa-miR-26a-5p, hsa-miR-195-5p, hsa-miR-4796-5p, hsa-miR-16-5p, hsa-miR-4448, hsa-miR-181d-5p, hsa-miR-15b-5p, hsa-miR-3924, hsa-miR-369-3p, hsa-miR-181a-5p, hsa-miR-1277-5p, hsa-miR-4268,
hsa-miR-615-3p, hsa-miR-5692c, hsa-miR-190a-3p, hsa-miR-6856-3p, hsa-miR-486-3p, hsa-miR-6772-3p, hsa-miR-181c-5p
